XPO5 (Homo sapiens): relations recorded in curated interaction databases

XPO5 interacts with AARSD1 (BioGRID) [PMID 22863883]; ACE2 (BioGRID) [PMID 36057605]; ACP3 (BioGRID) [PMID 28675297]; ADD1 (BioGRID) [PMID 35831314]; ADORA2B (BioGRID) [PMID 33961781]; AMIGO1 (BioGRID) [PMID 33961781]; ANKFY1 (BioGRID) [PMID 34079125]; ANKMY2 (BioGRID) [PMID 35831314]; ANKRD26P1 (BioGRID) [PMID 33961781]; APLNR (BioGRID) [PMID 33961781]; AQP3 (BioGRID) [PMID 33961781]; AR (BioGRID) [PMID 35785414]; ARF6 (IntAct) [PMID 17353931]; ARIH1 (BioGRID) [PMID 22863883]; ASXL1 (BioGRID) [PMID 32683582]; ATXN10 (BioGRID) [PMID 35831314]; BAG1 (BioGRID) [PMID 22863883]; BAP1 (BioGRID) [PMID 35446349]; BIRC3 (BioGRID) [PMID 30948266]; BRD4 (BioGRID) [PMID 32416067]; C19orf38 (BioGRID) [PMID 33961781]; C9orf78 (BioGRID) [PMID 35241646]; CA9 (BioGRID) [PMID 23181366]; CCNA1 (IntAct) [PMID 17353931]; CCND1 (BioGRID) [PMID 21654808].
XPO5 interacts with CCNF (BioGRID) [PMID 36114006]; CD40 (BioGRID) [PMID 33961781]; CD70 (BioGRID) [PMID 33961781]; CDC5L (IntAct/BioGRID) [PMID 20467437]; CFTR (IntAct) [PMID 26618866, 36012204]; CHORDC1 (IntAct/BioGRID) [PMID 25036637]; CIT (BioGRID) [PMID 31586073]; CLEC12A (IntAct/BioGRID) [PMID 26186194, 28514442, 33961781]; CLEC4D (BioGRID) [PMID 34709727]; CLEC4E (BioGRID) [PMID 34709727]; CLN3 (BioGRID) [PMID 23464991]; COG6 (BioGRID) [PMID 35831314]; COMTD1 (BioGRID) [PMID 33961781]; CTSB (BioGRID) [PMID 34709727]; CTSL (BioGRID) [PMID 34709727]; CTSS (BioGRID) [PMID 34709727]; CUL3 (BioGRID) [PMID 35563538]; CXCL16 (BioGRID) [PMID 33961781]; DDRGK1 (BioGRID) [PMID 32807901]; DGCR2 (BioGRID) [PMID 33961781]; DIO3 (BioGRID) [PMID 33961781]; DISC1 (IntAct) [PMID 31413325]; DPP4 (BioGRID) [PMID 34709727]; DUS3L (BioGRID) [PMID 22863883]; EDNRA (BioGRID) [PMID 33961781].
XPO5 interacts with EEF1A1 (BioGRID/HPRD) [PMID 12426393]; EFL1 (BioGRID) [PMID 35831314]; EFNA4 (BioGRID) [PMID 33961781]; EFTUD2 (BioGRID) [PMID 22863883]; EGFR (BioGRID) [PMID 23956138]; ELAC2 (BioGRID) [PMID 22863883]; EMC1 (BioGRID) [PMID 27342126]; EP300 (BioGRID) [PMID 30110629, 33742100]; EPHA8 (IntAct/BioGRID) [PMID 35384245]; ESR2 (BioGRID) [PMID 29509190]; F2RL1 (BioGRID) [PMID 33961781]; FADD (IntAct/HPRD) [PMID 12702765]; FLT1 (IntAct/BioGRID) [PMID 35384245]; FLT3 (IntAct/BioGRID) [PMID 35384245]; FLT4 (IntAct/BioGRID) [PMID 35384245]; FN1 (BioGRID) [PMID 19738201]; FOXA1 (BioGRID) [PMID 27926873]; FPR1 (BioGRID) [PMID 33961781]; FXYD3 (BioGRID) [PMID 33961781]; GPR17 (BioGRID) [PMID 33961781]; GPR173 (BioGRID) [PMID 33961781]; GPR182 (BioGRID) [PMID 33961781]; GPR45 (BioGRID) [PMID 33961781]; GSTK1 (IntAct/BioGRID) [PMID 17353931]; GTF2E1 (BioGRID) [PMID 22863883].
XPO5 interacts with HAPSTR1 (BioGRID) [PMID 35776542]; HARS1 (BioGRID) [PMID 22863883]; HCST (BioGRID) [PMID 33961781]; HIF1A (BioGRID) [PMID 27320910]; HK2 (BioGRID) [PMID 35831314]; HRAS (IntAct/BioGRID) [PMID 34591612]; HSPA5 (IntAct/BioGRID) [PMID 26496610]; HYOU1 (BioGRID) [PMID 35831314]; IGF1R (IntAct/BioGRID) [PMID 35384245]; IKBKE (IntAct) [PMID 17353931]; IKBKG (IntAct) [PMID 14743216]; ILF3 (BioGRID/HPRD) [PMID 11777942, 15254228, 29395067]; ILVBL (BioGRID) [PMID 33961781]; ITGA4 (BioGRID) [PMID 22623428]; ITGB1BP2 (IntAct/BioGRID) [PMID 25036637]; KDM6B (BioGRID) [PMID 30224337]; KHSRP (IntAct/DIP) [PMID 19458619]; KLK6 (IntAct) [PMID 32814053]; KRBOX4 (IntAct/BioGRID) [PMID 26496610]; KRT18 (BioGRID) [PMID 35831314]; LCA5 (IntAct/BioGRID) [PMID 26638075]; LMBR1L (BioGRID) [PMID 31073040]; LMTK2 (IntAct/BioGRID) [PMID 35384245]; LRRC31 (BioGRID) [PMID 33005030]; MAGEA6 (IntAct/BioGRID) [PMID 17353931].
XPO5 interacts with MAP1LC3B (BioGRID) [PMID 33545068]; MAPK1 (BioGRID) [PMID 35831314]; MAT2B (BioGRID) [PMID 22863883]; MEPCE (BioGRID) [PMID 29845934]; MFSD4A (BioGRID) [PMID 33961781]; MIB1 (BioGRID) [PMID 31462741]; MMGT1 (BioGRID) [PMID 27342126]; MMS19 (BioGRID) [PMID 22678362]; MOV10 (BioGRID) [PMID 22658674]; MRTO4 (BioGRID) [PMID 21048991]; MS4A4A (IntAct/BioGRID) [PMID 30833792]; MYC (IntAct/BioGRID) [PMID 17314511, 17353931, 36424410]; NCR3LG1 (IntAct/BioGRID) [PMID 28514442, 33961781]; NDC80 (BioGRID) [PMID 35831314]; NEK6 (IntAct/BioGRID) [PMID 17353931]; NME3 (BioGRID) [PMID 33961781]; NOTCH1 (IntAct/BioGRID) [PMID 23022380]; NPTN (BioGRID) [PMID 33961781]; NR2C2 (BioGRID) [PMID 30463901]; NRDC (BioGRID) [PMID 22863883]; NSUN2 (BioGRID) [PMID 22863883]; NTRK1 (BioGRID) [PMID 25921289]; NUP153 (BioGRID/HPRD) [PMID 11777942]; NUP214 (BioGRID/HPRD) [PMID 11777942]; NUP50 (BioGRID) [PMID 34079125].
XPO5 interacts with NUP98 (BioGRID) [PMID 26344197]; NXF1 (BioGRID) [PMID 22658674]; OPALIN (BioGRID) [PMID 33961781]; P2RY6 (IntAct/BioGRID) [PMID 30833792]; P3H1 (BioGRID) [PMID 22863883]; PDIA6 (BioGRID) [PMID 22863883]; PFDN5 (BioGRID) [PMID 22863883]; PHLDA3 (IntAct/BioGRID) [PMID 17353931]; PLCG1 (BioGRID) [PMID 35831314]; PLEKHA4 (BioGRID) [PMID 31091453]; POLR1G (BioGRID) [PMID 34079125]; PPME1 (BioGRID) [PMID 26344197]; PPP1R12A (BioGRID) [PMID 22863883]; PPP3CA (BioGRID) [PMID 22863883]; PRC1 (BioGRID) [PMID 31586073]; PRKN (BioGRID) [PMID 35256949]; PTBP3 (IntAct) [PMID 22575643]; PTGES3L-AARSD1 (BioGRID) [PMID 22863883]; PTP4A3 (IntAct/BioGRID) [PMID 17353931]; PTPRA (BioGRID) [PMID 27432908]; PTPRH (BioGRID) [PMID 28675297]; PTPRN (BioGRID) [PMID 27432908]; PVR (IntAct/BioGRID) [PMID 28514442, 33961781]; RAB11A (IntAct/BioGRID) [PMID 26496610]; RAB33A (BioGRID) [PMID 33961781].
XPO5 interacts with RAC1 (BioGRID) [PMID 31871319]; RAD18 (BioGRID) [PMID 27377895]; RALB (IntAct/BioGRID) [PMID 28514442, 33961781]; RAN (IntAct/BioGRID/HPRD) [PMID 11777942, 15254228, 20951941]; RBM45 (IntAct/BioGRID) [PMID 26979993]; RHOBTB1 (BioGRID) [PMID 31871319]; RHOD (BioGRID) [PMID 31871319]; RHOF (BioGRID) [PMID 31871319]; RHOV (BioGRID) [PMID 31871319]; RNF113A (BioGRID) [PMID 35819319]; RNF4 (BioGRID) [PMID 29180619]; RPL31 (BioGRID) [PMID 34079125]; RUFY1 (BioGRID) [PMID 36282215]; SARS1 (BioGRID) [PMID 22863883]; SDC3 (BioGRID) [PMID 28675297]; SEPTIN2 (BioGRID) [PMID 35831314]; SERINC3 (IntAct/BioGRID) [PMID 17353931]; SERPINA5 (IntAct) [PMID 24388360]; SERPINE2 (BioGRID) [PMID 22863883]; SGCA (BioGRID) [PMID 33961781]; SHMT1 (BioGRID) [PMID 22863883]; SIRT7 (BioGRID) [PMID 22586326]; SLC16A11 (IntAct) [PMID 28666119]; SLFN11 (BioGRID) [PMID 33536335]; SMAD4 (BIND/IntAct/BioGRID/HPRD) [PMID 15231748].
XPO5 interacts with SMARCB1 (IntAct/BioGRID) [PMID 34591612]; SNAI1 (BioGRID) [PMID 29331416]; SNCA (BioGRID) [PMID 36634849]; SNX4 (BioGRID) [PMID 35831314]; SNX5 (BioGRID) [PMID 22863883]; SOX2 (IntAct/BioGRID) [PMID 23667531]; STBD1 (BioGRID) [PMID 33961781]; STIP1 (BioGRID) [PMID 33239621]; STK38L (IntAct) [PMID 30108113]; STOM (IntAct/BioGRID) [PMID 27173435]; SUMO2 (BioGRID) [PMID 32786267]; TFRC (BioGRID) [PMID 34709727]; TGFA (BioGRID) [PMID 33961781]; TIPARP (BioGRID) [PMID 35439318]; TMEM130 (BioGRID) [PMID 33961781]; TMEM41B (BioGRID) [PMID 30352685]; TMEM9 (BioGRID) [PMID 33961781]; TMPRSS11B (BioGRID) [PMID 34709727]; TMPRSS2 (BioGRID) [PMID 34709727]; TMPRSS4 (BioGRID) [PMID 34709727]; TNFRSF10D (IntAct) [PMID 17353931]; TNFRSF13B (BioGRID) [PMID 33961781]; TNFRSF1B (IntAct) [PMID 14743216]; TNFRSF9 (BioGRID) [PMID 33961781]; TNFSF13B (IntAct/BioGRID) [PMID 30833792].
XPO5 interacts with TOP3B (BioGRID) [PMID 34709727]; TPP2 (BioGRID) [PMID 35831314]; TRIM67 (BioGRID) [PMID 36215168]; TSC22D1 (IntAct) [PMID 17353931]; TSPAN15 (BioGRID) [PMID 33961781]; TSPAN31 (BioGRID) [PMID 33961781]; TTC1 (BioGRID) [PMID 22863883]; TXNDC5 (BioGRID) [PMID 35831314]; UBC (BioGRID) [PMID 16196087]; UCHL5 (BioGRID) [PMID 22939629, 26344197]; UGDH (BioGRID) [PMID 22863883]; UNC93B1 (IntAct/BioGRID) [PMID 30833792]; VCAM1 (IntAct/BioGRID) [PMID 19738201, 22623428]; VIPR1 (BioGRID) [PMID 33961781]; VIPR2 (BioGRID) [PMID 33961781]; VIRMA (BioGRID) [PMID 29507755]; VSIG2 (IntAct/BioGRID) [PMID 26186194, 28514442, 33961781]; VSTM1 (BioGRID) [PMID 33961781]; WDR4 (BioGRID) [PMID 22863883]; ZNF131 (BioGRID) [PMID 26841866]; ZNF330 (BioGRID) [PMID 34079125]; ZNF346 (BioGRID/HPRD) [PMID 15254228]; ZNF598 (BioGRID) [PMID 28685749]; ZRANB1 (BioGRID) [PMID 35944360].
XPO5 is in a complex with ILF3 (CORUM) [PMID 17765891].